cerebral amyloid angiopathy
Danio rerio, Alliance of Genome Resources disease annotations

An amyloidosis where amyloid protein progressively deposits in cerebral blood vessel walls with subsequent degenerative vascular changes that usually result in spontaneous cerebral hemorrhage, ischemic lesions and progressive dementia.

Identifier: DOID:9246
Synonyms: amyloid angiopathy; Amyloidosis - cerebral; cerebral amyloid angiopathies; congophilic angiopathies; Congophilic Angiopathy; Dutch hereditary cerebral amyloid angiopathy
Parent terms: is a cerebral arterial disease; is a inherited metabolic disorder; is a amyloidosis
Child terms with annotated genes: CST3-related cerebral amyloid angiopathy (3); APP-related cerebral amyloid angiopathy (2); ITM2B-related cerebral amyloid angiopathy 1 (2); ITM2B-related cerebral amyloid angiopathy 2 (2)
Evidence codes: IEA electronic annotation

Associated genes (8):
- aoc2 (amine oxidase copper containing 2): marker via orthology, IEA based on AOC3 (Hsa)
- appa (amyloid beta precursor protein a): implicated via orthology, IEA based on APP (Hsa)
- appb (amyloid beta precursor protein b): implicated via orthology, IEA based on APP (Hsa)
- aqp4 (aquaporin 4): marker via orthology, IEA based on AQP4 (Hsa)
- ccr11.1 (chemokine (C-C motif) receptor 11.1): marker via orthology, IEA based on CCR1 (Hsa)
- itm2ba (integral membrane protein 2Ba): implicated via orthology, IEA based on ITM2B (Hsa), Itm2b (Mmu)
- itm2bb (integral membrane protein 2Bb): implicated via orthology, IEA based on ITM2B (Hsa), Itm2b (Mmu)
- si:cabz01093077.1 (si:cabz01093077.1): marker via orthology, IEA based on CCR1 (Hsa)

Further genes annotated to more specific terms (1):
cst3
